GO term: stimulatory killer cell immunoglobulin-like receptor signaling pathway
Species: Rattus norvegicus
Database: Gene Ontology annotations
Description: The series of molecular signals initiated by a ligand binding to a killer cell immunoglobulin-like receptor capable of cellular activation.
Identifier: GO:0002222
Synonyms: stimulatory killer cell immunoglobulin-like receptor signalling pathway; stimulatory KIR signaling pathway
Parent terms: is a innate immune response activating cell surface receptor signaling pathway
Aspect: biological process
Evidence codes: IEA electronic annotation; ISO sequence orthology; ISS sequence or structural similarity

Genes annotated directly (1):
- Tyrobp (transmembrane immune signaling adaptor Tyrobp): involved in, ISS; IEA; ISO
